# pervasive developmental disorder

Organism: Homo sapiens
Source: Harmonizome dataset DISEASES Experimental Gene-Disease Association Evidence Scores
Set type: disease
Association: gene-disease associations by integrating evidence from experimental studies
Measurement: genetic association by data aggregation from genome-wide association and other genetic association studies

A developmental disorder of mental health that refers to a group of five disorders characterized by impairments in socialization and communication, as well as restricted interests and repetitive behaviors. (Human Disease Ontology, DOID_0060040)

Genes (26):
MACROD2, SYT17, TAF1C, DMD, TAS2R1, PARD3B, SGCD, RHOXF1, ADGRL2, RGMB, JARID2, PPP2R5C, NTM, FEZF2, FHIT, RASGRP4, PACRG, CDH22, LRRC1, BICDL1, MAP7, SLTM, MARCKS, GRIK1, PDZD7,
CTNNA3
